# o-succinylbenzoate-CoA ligase activity

Organism: Escherichia coli K-12
Source: Gene Ontology annotations
Aspect: molecular function
Evidence codes: IBA biological aspect of ancestor; IDA direct assay; IEA electronic annotation

Catalysis of the reaction: 2-succinylbenzoate + ATP + CoA = 2-succinylbenzoyl-CoA + AMP + diphosphate.

Genes annotated directly (1):
- menE (o-succinylbenzoate--CoA ligase): enables, IDA PMID:8626063; IDA PMID:8955296; IDA PMID:9324253; IEA; 1 more

Identifier: GO:0008756
Parent terms: is a CoA-ligase activity
